Intracranial Hypertension
Homo sapiens, Enrichr library GeDiPNet 2023

Set type: genes associated with a disease
Resource: http://gedipnet.bicnirrh.res.in/

Genes (11):
- CXCR1 (C-X-C motif chemokine receptor 1)
- PRH1 (proline rich protein HaeIII subfamily 1)
- TPTE2P6 (TPTE2 pseudogene 6)
- FAM8A1 (family with sequence similarity 8 member A1)
- TAS2R43 (taste 2 receptor member 43)
- TULP3P1 (TUB like protein 3 pseudogene 1)
- FOXN3 (forkhead box N3)
- PRR4 (proline rich 4)
- RPH3AL (rabphilin 3A like (without C2 domains))
- TAS2R14 (taste 2 receptor member 14)
- PARP4 (poly(ADP-ribose) polymerase family member 4)
